Organism: Homo sapiens
Source: Harmonizome dataset DGIdb Drug Targets 2026
Set type: drug
Association: protein-drug associations by data aggregation and curation
Measurement: association by data aggregation

Genes (12):
CD82, PNMT, ENO2, TP73, FST, NTF3, E2F1, NRG1, TGM2, NTRK1, NTRK3, RET

Gene list: RECOMBINANT NERVE GROWTH FACTOR
Link: https://dgidb.org/results?searchType=drug&searchTerms=RECOMBINANT NERVE GROWTH FACTOR
